Gene set: 18844975-Table3
Species: Homo sapiens
Database: Harmonizome dataset GeneSigDB Published Gene Signatures
Study: PMID:18844975
Link: http://genesigdb.org/genesigdb/signaturedetail.jsp?signatureId=18844975-Table3
Set type: PubMedID
Association: gene-PubMedID associations by PubMedID of publication reporting gene signature
Measurement: association by data aggregation

Genes (16):
- TALDO1 (transaldolase 1)
- PRDX6 (peroxiredoxin 6)
- EPAS1 (endothelial PAS domain protein 1)
- GCLC (glutamate-cysteine ligase catalytic subunit)
- NQO1 (NAD(P)H quinone dehydrogenase 1)
- TXNRD1 (thioredoxin reductase 1)
- GSTA4 (glutathione S-transferase alpha 4)
- BAMBI (BMP and activin membrane bound inhibitor)
- MT3 (metallothionein 3)
- MAP3K1 (mitogen-activated protein kinase kinase kinase 1)
- ME1 (malic enzyme 1)
- AKR1B1 (aldo-keto reductase family 1 member B)
- TGFB1 (transforming growth factor beta 1)
- SMAD7 (SMAD family member 7)
- CXCL10 (C-X-C motif chemokine ligand 10)
- PHGDH (phosphoglycerate dehydrogenase)
